Chlorobaculum tepidum TLS: curated Gene Ontology annotations
Source: UniProt-GOA
Evidence codes: EXP inferred from experiment; IDA direct assay; IMP mutant phenotype; IPI physical interaction; ISS sequence or structural similarity

D-glycero-beta-D-manno-heptose 1,7-bisphosphate 7-phosphatase activity (molecular function, GO:0034200)
- gmhB (D-glycero-D-manno-heptose-1,7-bisphosphate 7-phosphatase): enables, ISS

L-aspartate:2-oxoglutarate transaminase activity (molecular function, GO:0004069)
- CT0966 (Aspartate/prephenate aminotransferase): enables, EXP PMID:25070637

L-aspartate:prephenate transaminase activity (molecular function, GO:0033853)
- CT0966: enables, EXP PMID:25070637

cyclic pyranopterin monophosphate synthase activity (molecular function, GO:0061799)
- moaCB (Molybdenum cofactor biosynthesis bifunctional protein): enables, ISS

electron transfer activity (molecular function, GO:0009055)
- soxA (L-cysteine S-thiosulfotransferase subunit SoxA): enables, IDA PMID:18641134

geranylgeranyl diphosphate synthase activity (molecular function, GO:0004311)
- CT0256 (Isoprenyl synthetase): enables, IDA PMID:23493556

glycine-tRNA ligase activity (molecular function, GO:0004820)
- glyQS (Glycine--tRNA ligase): enables, ISS

heme binding (molecular function, GO:0020037)
- soxA: enables, IDA PMID:18641134

identical protein binding (molecular function, GO:0042802)
- CT1772 (Ribulose bisphosphate carboxylase-like protein): enables, IPI with UniProtKB:Q8KBL4 PMID:15893668
- mnmE (tRNA modification GTPase MnmE): enables, IPI with UniProtKB:Q8KAS1 PMID:19806182
- CT1526 (non-specific serine/threonine protein kinase): enables, IPI with UniProtKB:Q8KC98 PMID:18650931; enables, IPI with UniProtKB:Q8KC98 PMID:27357661

iron ion binding (molecular function, GO:0005506)
- soxA: enables, IDA PMID:18641134

magnesium ion binding (molecular function, GO:0000287)
- gmhB: enables, ISS

metal ion binding (molecular function, GO:0046872)
- soxA: enables, IDA PMID:18641134

methyltransferase activity (molecular function, GO:0008168)
- bchU (Bacteriochlorophyllide d C-20 methyltransferase): enables, IDA PMID:15090495

oxidoreductase activity (molecular function, GO:0016491)
- soxA: enables, IDA PMID:18641134

oxidoreductase activity, acting on a sulfur group of donors, cytochrome as acceptor (molecular function, GO:0016669)
- soxA: enables, IDA PMID:18641134

protein binding (molecular function, GO:0005515)
- CT1020 (SoxXA-binding protein SoxK): enables, IPI with UniProtKB:Q8KDM7 PMID:18641134
- soxX (Cytochrome c domain-containing protein): enables, IPI with UniProtKB:Q8KDM7 PMID:18641134

protein dimerization activity (molecular function, GO:0046983)
- glyQS: enables, ISS

protein heterodimerization activity (molecular function, GO:0046982)
- soxA: enables, IPI with UniProtKB:Q8KDN0 PMID:18641134; enables, IPI with UniProtKB:Q8KDM6 PMID:18641134

ribulose-bisphosphate carboxylase activity (molecular function, GO:0016984)
- CT1772: NOT enables, IDA PMID:11287671

tetrapyrrole binding (molecular function, GO:0046906)
- crtK-2 (Tryptophan-rich protein TspO): enables, IDA PMID:23651039

thiosulfate-cyanide sulfurtransferase activity (molecular function, GO:0004792)
- soxA: enables, IDA PMID:18641134

zinc ion binding (molecular function, GO:0008270)
- gmhB: enables, ISS

cytochrome complex (cellular component, GO:0070069)
- soxA: part of, IDA PMID:18641134

cytoplasm (cellular component, GO:0005737)
- CT0609 (Sepiapterin reductase): located in, EXP PMID:10333495

membrane (cellular component, GO:0016020)
- crtK-2: located in, IDA PMID:23651039

periplasmic space (cellular component, GO:0042597)
- CT0636 (Protein TolB homolog): located in, ISS
- soxA: located in, IDA PMID:18641134

plasma membrane (cellular component, GO:0005886)
- pscC (Cytochrome c): located in, EXP PMID:10398586

protein-containing complex (cellular component, GO:0032991)
- CT1089 (Citrate lyase, subunit1): part of, IPI with UniProtKB:Q8KDG2 PMID:16952946
- CT1088 (Citrate lyase, subunit2): part of, IPI with UniProtKB:Q8KDG1 PMID:16952946

geranylgeranyl diphosphate biosynthetic process (biological process, GO:0033386)
- CT0256: involved in, IDA PMID:23493556

light-dependent bacteriochlorophyll biosynthetic process (biological process, GO:0036069)
- bchU: involved in, IDA PMID:15090495

reductive tricarboxylic acid cycle (biological process, GO:0019643)
- CT1089: involved in, IDA PMID:16952946
- CT1088: involved in, IDA PMID:16952946

sulfide oxidation (biological process, GO:0019418)
- dsrM (NarG-like domain-containing protein): involved in, IMP PMID:21233162

sulfur oxidation (biological process, GO:0019417)
- soxA: involved in, IDA PMID:18641134

tetrapyrrole metabolic process (biological process, GO:0033013)
- crtK-2: involved in, IDA PMID:23651039
